Organism: Drosophila melanogaster
Source: FlyEnrichr library GO Biological Process GeneRIF Predicted zscore
Set type: genes predicted for the term from their co-expression with genes already linked to it

Genes (17):
Acf ADD1 AP-2alpha Asx Axn Blm cno flfl kis Klp67A msps mus101 NSD RecQ5 Scm Srrm1 Tao

Set: pole plasm protein localization (GO:0007318)
